# GO0030618 transforming growth factor beta receptor pathway specific cytoplasmic mediator activity

Organism: Homo sapiens
Source: miEAA, miRWalk GO mature

microRNAs (20):
hsa-miR-124-3p, hsa-miR-30d-5p, hsa-miR-30a-5p, hsa-miR-186-5p, hsa-miR-652-3p, hsa-miR-193b-3p, hsa-miR-30b-5p, hsa-miR-16-5p, hsa-miR-26a-5p, hsa-miR-130a-3p, hsa-miR-200b-3p, hsa-miR-155-5p, hsa-miR-324-5p, hsa-miR-200a-3p, hsa-miR-17-5p, hsa-miR-106b-5p, hsa-miR-30c-5p, hsa-miR-18a-5p, hsa-miR-335-5p, hsa-miR-484
